oculoectodermal syndrome
Xenopus laevis, Alliance of Genome Resources disease annotations

An ectodermal dysplasia characterized by epibulbar dermoids and aplasia cutis congenita that has material basis in somatic mosaic mutation in the KRAS gene on chromosome 12p12.1.

Identifier: DOID:0111705
Synonyms: aplasia cutis congenita-epibulbar dermoids syndrome; Aplasia Cutis Congenita with Epibulbar Dermoids; oculoectodermal syndrome, somatic; OES; Toriello-Lacassie-Droste syndrome
Parent terms: is a ectodermal dysplasia; is a dermoid cyst
Evidence codes: IEA electronic annotation

Associated genes (2):
- krasl.L (KRAS proto-oncogene, GTPase like L homeolog): implicated via orthology, IEA based on KRAS (Hsa)
- krasl.S (KRAS proto-oncogene, GTPase like S homeolog): implicated via orthology, IEA based on KRAS (Hsa)
